mitochondrial ribosome assembly (GO:0061668)
Mus musculus, miEAA, GO Annotations indirect mature

microRNAs (6):
- mmu-miR-425-5p
- mmu-miR-3086-5p
- mmu-miR-878-3p
- mmu-miR-489-3p
- mmu-miR-7b-5p
- mmu-miR-124-3p
